Organism: Homo sapiens
Source: Enrichr library Rummagene signatures
Set type: gene sets mined from supplementary tables of open-access papers
Resource: https://rummagene.com/

Labelled down (483):
PIEZO2, LITAF, KDR, CARHSP1, HIF3A, ANKUB1, SH3BP2, CCDC74B, LDLRAD1, SAV1, LTBP2, CD59, NETO2, CALCRL, EPB41L4A, ITM2A, TLN1, CFAP43, GPR4, PDE4DIP, RTKN2, PRKG1, RGCC, DYNC2H1, S100A4,
MMP9, ECE1, SEMA6A, CCDC17, FHOD3, PALLD, CYP3A5, TNS3, CALM1, TGFBR3, FOXO1, ACE, NOTCH1, RSPH1, PCDH1, GNG11, CFAP251, BCL6B, TXNIP, HBA2, BMPER, NKD1, LSP1, BAALC, S100A3,
CSGALNACT2, WWTR1, KLF2, ZMYND10, A2M, TIMP3, DEPP1, ITGA8, BTNL9, MCAM, TBC1D1, ARHGEF10, FYN, F11R, PLAC8, ADM, PCDH17, RASSF1, PDLIM1, SRGAP1, SH3BP5, MYO15B, UBB, CLDN18, COL5A3,
HPGD, OR4F17, MTURN, CYBRD1, SLIT2, ITGA1, TSHZ3, GDF10, IGSF10, RASSF5, CDH5, CLEC14A, BMPR2, FZD4, MAMDC2, FLT4, EDIL3, LUZP1, FLI1, MYH11, PTPRB, MARCKS, SRGN, SYNE2, PEAK1,
PDLIM3, UGCG, FSTL1, LILRB5, TBX2, LILRA6, DOCK9, MS4A8, EHBP1L1, CCL11, GPIHBP1, IL33R, CDHR3, SEMA3F, ZNF703, NDRG1, IL18R1, PPP2R5A, ARHGAP29, LILRA2, SSBP3, KLHL5, PPM1F, GADD45G, OR4F5,
CX3CL1, DKK3, HGF, HCLS1, MME, INMT, PLPP3, RGS5, HBB, STAB1, ALKAL2, IQSEC1, VCAN, PGS1, LILRB2, MFAP4, FCN1, SCGB1A1, PDE5A, IL3RA, GCOM1, MAP3K8, RASIP1, CCDC74A, PTGDS,
RAPGEF4, EMP1, ITPKB, RCSD1, RHOJ, GATA2, FMOD, GABARAPL1, PLEKHH2, GAS7, EDNRB, MUC15, SDCBP, COX7A1, GIMAP4, IL6, TGFB1, SNN, ZNF217, TMEM123, HIPK3, ADGRL4, EFHC1, CLIC4, TPSAB1,
DCHS1, PECAM1, UBE2Q2, GPX3, CFAP70, TBXAS1, CD53, SEMA6B, FXYD6P3, MAP3K11, SASH1, CRISPLD2, SLFN11, IVNS1ABP, JAK3, SLFN13, GRK5, CLEC1A, GPC3, NOSTRIN, LILRB1, FAM107A, JMJD1C, SPEF2, HOXB5,
KCNMB4, FLT1, AKT3, ESAM, FMO2, ZEB2, NAP1L1, TEKT2, MYZAP, VIM, EPAS1, JAM2, RASSF2, MGP, PCDH12, DTHD1, BGN, AEBP1, CCL8, ACVRL1, MARCKSL1, SHANK3, LHFPL6, RALGAPA2, TRPC6,
PEA15, PLXND1, RIN2, TCAP, PADI4, TMEM47, SCNN1B, HIPK1, LRRC46, ADAMTS1, MYCT1, ADAM19, TBX4, PIM2, TIE1, MEF2A, PGRMC1, GNL1, ZBBX, PTPRG, LYVE1, RALA, VGLL3, DNAJA4, LCP2,
ICAM2, HECW2, SYNGR1, SPON1, DNAH9, SEC14L1, ARHGEF6, PTPRC, ACTG2, MYLK, RAMP2, ELN, FCN2, EMP2, PRKCH, RNF122, SORL1, CD14, MMRN2, BTG2, AQP1, NR2F1, LIMS2, CCN5, RBM17,
CFAP45, SYNPO, NOTCH4, ETS1, RGS2, SOCS2, FXYD6, RALGDS, ST6GALNAC3, TSPAN9, HBD, PKIG, CEMIP2, CD83, PPFIBP1, RGS16, BCL2A1, SLC6A1, CFAP54, LIMCH1, CYTIP, CD93, CSF3, TGOLN2, PREX1,
SOX17, ECSCR, SH3D19, CHRDL1, HSPA1B, SLC5A9, LRP1, SYNGAP1, HIPK2, GABARAPL3, RAPGEF5, PEAR1, EPB41L2, SPARCL1, SPATA18, RND1, CALD1, FBLN1, CEACAM19, TNS1, COL6A2, GJA4, TBX3, TSPAN7, TMOD1,
JCAD, TNFRSF1B, PDGFRA, EMCN, GNA13, PITPNC1, ROBO4, AHNAK, OR4F4, MYH10, ALDH1A1, HSPA1A, STXBP6, ALOX15, AFAP1L1, S1PR1, FRMD8P1, DCN, ATP2A3, FRMD8, SRSF3, TEAD2, ESM1, GALNT18, JCHAIN,
SCN7A, PIK3C2B, S100A8, SLCO2A1, THBS1, MAPK15, NES, LILRA1, SYNM, SARAF, SNX1, HSPB6, SLC2A3, ADAMTS2, PALM2AKAP2, RASA3, AGBL1, DNAJB13, NTNG2, DYSF, LAPTM5, ARHGEF12, FGR, TPSB2, TIPE1,
PODXL, CHST1, PLCE1, APP, SVEP1, MAF, CDK17, LILRA3, SLIT3, DEFA5, SLC2A14, LAMA4, AKAP12, LDB2, MFRP, C1QTNF5, CST7, RARA, CES1, ZBTB20, SLC35A2, NPDC1, CES1P1, CMTM3, CASKIN2,
VWF, SPI1, TPPP3, HBA1, DLL4, SPTBN1, LMO2, CDC42EP2, MACF1, SKAP2, AOC3, TEKT1, C2CD4B, FBLN5, LCP1, ADARB1, STK4, PLEKHO2, ITGAX, LAMB1, LRRC32, FGL2, CD69, LIMA1, TPPP,
ENG, RARRES2, ANO1, LPL, SNRK, ZEB1, CCL13, STC1, PIM1, CLDN5, DNAH1, ITGA5, IGFBP5, AMOTL1, AQP4, SH2D3C, WIPF1, PXDN, IGFBP7, IFT172, PAPSS2, SCNN1G, TCF21, LYZ, DNAH12,
CHIC2, ARHGAP31, PTPN12, LILRA4, ADGRL2, TCF4, ID2, ACTA2, ARID5A, PDE4B, SHROOM4, ADAMTS4, SERPINB9, CLEC3B, VSIR, CRIM1, GIMAP7, ARGLU1, PDGFRB, SP3, FGD5, SPARC, JAM3, NID1, SLC26A2,
ARHGAP4, SOX7, RESF1, CPA3, GMFG, IL7R, POLR2M, ROPN1L

Gene set: PMC7924267-media-7.xlsx-WTA PanCK Alveolar down-Unnamed 0
Study: PMC7924267
